# poly(A)-specific ribonuclease activity

Organism: Dictyostelium discoideum
Source: Gene Ontology annotations
Aspect: molecular function
Evidence codes: IBA biological aspect of ancestor; IEA electronic annotation; ISS sequence or structural similarity

Catalysis of the exonucleolytic cleavage of poly(A) to 5'-AMP.

Genes annotated directly (4):
- pan2 (WD40-like domain-containing protein): contributes to, IBA | enables, IEA; ISS
- DDB_G0284217 (CAF1 family protein): enables, IEA; IBA
- DDB_G0285269 (CAF1 family protein): enables, IEA; IBA
- DDB_G0285991 (hypothetical protein): enables, IBA

Identifier: GO:0004535
Synonyms: poly(A)-specific RNase activity
Parent terms: is a 3'-5'-RNA exonuclease activity
